Organism: Homo sapiens
Source: ChEA3 tissue library, adipose
Content: genes co-expressed with the factor in samples of this tissue

Co-expressed genes (300):
TESK1, RBP4, CAPNS1, CYSTM1, RBPMS2, HOXC12, CSTB, PLA2G2A, AK2, CHCHD10, RTL8A, FAM241B, ZNF541, HIGD2A, CZIB, PYROXD2, MARCHF2, CYB5R3, PPP1R1A, OCEL1, FKBP2, CCDC92, TNFSF12, GPX4, CRYAB,
FLOT1, DECR2, PPDPF, MYEOV, ATP5PF, CHMP2A, NR1D1, RAB7A, DYNLRB1, POMC, POLR2J, SLC29A4, RPLP2, STK40, NDUFB7, ATP5F1D, DEFB103A, VEGFB, RHBDD2, DEFB103B, RARRES2, CLEC3B, COX7A1, KCNQ4, AVP,
HSPB7, GTF3A, NDUFS6, RNASEK, CALB2, PIGZ, RP11-144G6.13, ATP6V0E2, PET100, TAF10, ACOT13, ADCY1, NUPR1, EPB41L1, PSMD8, ADIRF, TRIR, NANOS1, NME4, CST3, ARL2, POU2AF3, TLE2, SOD1, EPHX1,
CCDC12, GNPTG, SMOC1, POLR2L, MTATP6P1, CISD3, SLC2A4RG, SH3KBP1, TMIE, RNF208, NDUFA7, KLF14, HABP4, HSPB2-C11orf52, PMF1, TMEM11, ADGRL1, GPX1, TOMM6, CIB2, RPP21, ZNF358, COX6A1, RP11-388K12.3, SLC2A8,
SDR39U1, POLR2I, OXT, OLFM2, DDAH2, F8A1, NDN, S100A10, CDK2AP2, RP11-309L24.6, DCTN3, SMDT1, MRPL24, HCG4P3, COX6B1, FAM178B, NELFE, SLC48A1, RPS15, NDUFA3, MMP24OS, IDNK, ECH1, ACOT4, MT-CO2,
PCDHAC2, NDUFC1, TNFSF12-TNFSF13, RET, CHADL, NDUFB4, KCNK15, MYOC, COMMD7, NDUFB10, YBX2, NMB, GATA3, ANKDD1A, EDF1, ATP5MG, MSRA, HINT2, RAMP2, TCF15, NDUFA8, SYCE1L, FAM120AOS, ABHD14B, METTL26,
RNF167, BTBD6, PCBD1, PPP1R14A, MGST3, RNPEPL1, SYNGR2, COX17, PAM16, PARP3, CSTA, UBALD2, TRMT112, INSYN1, DGAT1, SLC24A2, PMVK, ECHDC3, ATP5ME, DPM3, KLHDC7B, FBXW4, CPNE2, TSR3, NDUFS8,
LHPP, CCDC107, NOAZFP, UNC119, FAM174C, IL3RA, RP11-96F8.1, BCL7B, ZFPL1, HSPB6, SLC25A28, COX4I1, COX5A, DCAKD, AKR1C2, CAPN6, COQ8A, DHRS12, NDUFA12, OAF, TNFRSF4, MIR1199, MAPRE3, MMP28, TUBA8,
PXDC1, ZBTB7B, SLC47A1, ZBED11, RRAS, CFAP298, STXBP1, CRIP1, ADRA2A, TMEM205, SCMH1, EIF4EBP3, CITED4, BANF1, APOD, MSRB2, AURKAIP1, CLCNKA, METTL5, SNAPIN, RP11-263F14.3, REPIN1, G0S2, CDH23, RP11-302M6.4,
TRAPPC6A, HIRIP3, CIMAP1D, FAM228A, NUBP1, USF2, LSM3, UQCR11, DUSP8, TPSAB1, CSN1S1, QDPR, COX6C, KRTCAP2, MAPK3, MT-ND4L, SLC29A2, MMEL1, NDUFA11, ZNF385A, TLE5, BLOC1S1, SLC6A8, NDUFAF3, RPL38,
DYNLL1, MGST2, SLC35C1, POLR2F, VTI1B, DHRS3, AGPAT2, CAMTA1, DMTN, MAF1, RHOXF1, SCAMP2, ABCG8, MICOS10, SSC4D, IFNGR2, TMEM143, POLR2E, CNTFR, TIMM10, MTIF3, DNAJC4, C1orf56, TECR, ZFAND2B,
NDUFB8, NAPA, IRX2-DT, ST6GALNAC2, GP1BB, CDKN1C, SELENOW, PPP1R11, TBX15, PNMA8B, GYPC, ARHGEF4, NDUFA6, CHCHD5, KRT223P, ZCRB1, DOK1, AC004057.1, ZNF511, AMER2, USE1, PRR14, RNASE8, RNF130, GSTK1

Transcription factor: MYRFL (myelin regulatory factor like)
